Organism: Homo sapiens
Source: Harmonizome dataset DISEASES Text-mining Gene-Disease Association Evidence Scores 2025
Set type: disease
Association: gene-disease associations from automated text-mining of biomedical literature
Measurement: association by text-mining

Genes (9):
BRCA1 BRCA2 NXT2 TRPV1 TAC1 NCAPD3 ISM1 NGF TAS2R38

Gene list: Nosophobia
A specific phobia that involves an irrational fear of contracting a disease. (Human Disease Ontology, DOID_0060048)
